Parasitic Diseases
Homo sapiens, Enrichr library DisGeNET

Set type: genes associated with a disease
Resource: https://www.disgenet.org

Genes (51):
MYDGF, LGALS1, DKK1, NFKB1, IL25, HLA-C, ADRB2, PIK3CG, IRF3, IL9, MARCO, IFNA1, THBS1, IL5, HDAC8, LMLN, NOS2, IFNA13, PIK3CD, PNP, ACP1, IFNGR1, FCER2, S100B, NCF1,
TMPRSS13, IL33, IL10, MB, TLR4, COQ2, CRP, GAPDH, ITGA2, MIR451A, SERPINB2, MST1, IRF4, MSMB, S100A1, RNASET2, RN7SL263P, IFNG, TNF, MMP9, TRAF6, MST1R, ABCB1, PIK3CA, MBL2,
PIK3CB
